Organism: Caenorhabditis elegans
Source: Gene Ontology annotations
Aspect: biological process
Evidence codes: IBA biological aspect of ancestor

Genes annotated directly (1):
- itsn-1 (Intersectin-1;SH3 domain-containing protein): involved in, IBA

GO term: clathrin-dependent synaptic vesicle endocytosis
Clathrin-dependent endocytosis of presynaptic membrane regions comprising synaptic vesicles' membrane constituents. This is a relatively slow process occurring in the range of tens of seconds.
Identifier: GO:0150007
Parent terms: is a intracellular transport; is a synaptic vesicle endocytosis; is a clathrin-dependent endocytosis; is a vesicle-mediated transport in synapse; part of synaptic vesicle recycling via endosome
